# PMC7705238 F1

Organism: Homo sapiens
Source: Enrichr library PFOCR Pathways 2023
Set type: genes read from a pathway figure of a published paper
Resource: https://pfocr.wikipathways.org/

Genes (9):
- TYK2 (tyrosine kinase 2)
- TRAF2 (TNF receptor associated factor 2)
- JAK2 (Janus kinase 2)
- TRAF4 (TNF receptor associated factor 4)
- TK2 (thymidine kinase 2)
- STAT3 (signal transducer and activator of transcription 3)
- MAK (male germ cell associated kinase)
- IL17RC (interleukin 17 receptor C)
- TRAF3 (TNF receptor associated factor 3)

Study: PMC7705238
